Relations of Homo sapiens CYP27A1 in MSigDB transcription factor motif sets, through Pathway Commons

CYP27A1 has its expression controlled by SREBF1.